Disease: dystonia 31
Species: Danio rerio
Database: Alliance of Genome Resources disease annotations
Description: A dystonia characterized by age at onset ranges from childhood to young adulthood with involuntary muscle twisting movements and postural abnormalities affecting the upper and lower limbs, neck, face, and trunk. Some patients may have orofacial dyskinesia resulting in articulation and swallowing difficulties that has material basis in homozygous or compound heterozygous mutation in the AOPEP gene on chromosome 9q22.
Identifier: DOID:0060938
Synonyms: DYT31; Zech-Boesch syndrome
Parent terms: is a autosomal recessive disease; is a dystonia
Evidence codes: IEA electronic annotation

Associated genes (1):
- aopep (aminopeptidase O (putative)): implicated via orthology, IEA based on AOPEP (Hsa)
